Organism: Homo sapiens
Source: Harmonizome dataset CCLE Cell Line Proteomics
Set type: cell line
Association: gene-cell line associations by differential expression of genes across cell lines
Measurement: protein expression by mass spectrometry

Genes (319):
RELL1, REST, GEMIN8, USP22, FGFR1OP2, HERPUD2, FOLR1, PNPO, BGN, RRAGA, PRADC1, ZNHIT2, ABITRAM, ZC3H6, ENTR1, WASL, RAB1B, IKBKG, TMC4, LTB4R2, PIH1D1, ARL6IP6, LSAMP, C2CD5, MEST,
E2F6, NOSIP, SDR16C5, SVBP, REV1, CHMP5, FZR1, KLF4, SMARCA5, CBX8, PIAS4, KANK1, BLTP1, SPATS2, EPS15, EPHA1, ELOF1, PDE4DIP, TOMM70, PCDHGC4, C1orf50, BUB1B, ARHGEF18, JAG1, RABGAP1,
NONO, BAX, ORC1, NELL1, PTPRS, SGCD, LRRFIP1, TRAFD1, AKAP9, PPTC7, RBMX2, TCEA3, AKR1D1, PYGL, ZNF8, ACOT11, WNT5A, TPM3, FKBP7, PIK3CD, TRAPPC5, NUP43, CENPH, PLA2G15, SV2A,
MYO10, ATG12, ERF, GRPEL2, FADD, MRPL54, CDH6, PRIM2, GET1, INPP5B, FAHD2B, YIPF1, SNX2, RBMX, GSTZ1, KIFC3, CEP170B, GPD2, RBM14, BOLA1, PHACTR4, FOXC1, FAM120C, MBOAT1, AKAP1,
PELP1, SYP, GLS, MKLN1, SHKBP1, RCSD1, ELF3, CADM4, GNL2, SH3KBP1, CLPTM1, UFD1, TCP11L1, HPS5, SLC67A1, TTC5, APOC1, SCLY, FSCN1, ZNF703, VPS28, MCM3, CASP5, CDH2, NSDHL,
ANKZF1, SLC25A25, BORCS6, ADPRS, KRT72, NCOR2, PSMB1, MAPK3, GFER, AGA, PRUNE1, ATP6V1B1, MRPL24, CCDC50, BLZF1, TRANK1, USP48, MAP2K4, ZHX3, EVC2, RALY, GPX4, TACC3, RLIG1, VDAC3,
PFKP, TSTD1, CDKN2A, GPAT4, UBA6, MOB3A, IGHM, MAST2, PSME1, PRKAA1, NCKIPSD, TMED8, SCN11A, ARHGEF7, WDR89, MBNL2, RNF149, MAP3K4, USP8, FKBP9, KLHL20, UBQLN3, FAM221A, MAT2A, KMT5A,
CAST, C5orf24, USP4, SMG7, NEFM, SUCO, PRKAB2, ARL3, CDC20, XPO1, MZT1, RIMOC1, UBE3B, PSMC1, IMPDH1, ARIH1, KPNA4, CRACD, AVEN, EIF2AK3, FMNL3, SAMD1, SPHK2, NPM1, SGO2,
MCM8, CDH17, LUC7L3, RERE, LAD1, DNAJC11, NAB1, SPIRE1, PARVA, PDS5B, MRPL14, RAD23A, ZMYM2, SEC61B, RPS3, PGM1, BST1, FADS3, KCTD5, UFM1, GLUD1, TSC22D2, RAB3GAP2, CEBPG, SELENOK,
RIN1, ASPH, LZTS2, POP4, HTATSF1, FRG1, ZC3HC1, DGKD, SUMO2, PHF21A, EXOC7, CCDC43, SUPT6H, ATP6V1C1, NBN, LAMB3, ADPRH, ZFP64, PSAT1, TMEM258, CCN2, PPHLN1, RPL18A, SPAG1, LMO7,
TSEN15, DIABLO, MMAB, MTRF1L, PSMB10, NOLC1, UCHL5, FH, SSBP3, GSR, H2BC11, PSMC5, SERPINB8, TRAM2, ABHD17A, ATP5PD, PNKP, ZC3H7B, PPP1R7, SAP30BP, ZNF24, ZNF48, AKT3, ZFAND5, UBE2G1,
INTS12, POLR2D, PTPRC, KLF12, CS, MSRB3, ORC5, PHF23, BCCIP, ACAA1, AP2A2, ZNF598, CEP43, GARS1, IMPDH2, HOMER1, WRAP53, CNOT3, CRTC1, NT5DC2, HAUS6, KIF1B, ZFAND6, KRT85, ARFGEF1,
H2BC14, MAP7D1, WASHC2C, SUDS3, HBE1, HBS1L, PQBP1, ILKAP, SBF2, HNRNPK, LRRC8B, SEH1L, MDK, TPM1, NAPG, TARDBP, LRCH3, CETN3, AZGP1

Gene set: NCIH1650_LUNG
Non-Small Cell Lung Cancer cell line (Cancer Cell Line Encyclopedia)
Link: https://depmap.org/portal/cell_line/NCIH1650_LUNG
